Organism: Homo sapiens
Source: ChEA3 tissue library, hematopoietic
Content: genes co-expressed with the factor in samples of this tissue

Co-expressed genes (300):
ADAM24P, YR211F11.2, RP11-536P16.4, OR4X1, SPRR4, RP11-536P16.8, MEMO1P4, OR2V2, RP11-21I4.2, OR51A2, NKX1-1, RP1-154J13.3, RP1-215K18.4, RAB5CP2, AC002069.6, RP11-54P19.1, NMNAT1P5, GCNT1P4, IGLVVI-25-1, OR51F5P, GAS2L1P1, ELSPBP1, OR2H4P, GPR6, CH17-118O6.4,
GAST, RP11-263F14.3, OR52J2P, CCT8L2, RP11-31H15.2, OR10D1P, RP11-402P6.3, RP11-402P6.4, FOXN3P1, RPL5P21, SPMAP2, CSAG4, KLHL38, OSBPL9P4, UBE2MP1, COX6B1P6, APCS, AC097463.1, PRAMEF8, DUXAP6, ASS1P7, NEUROD6, OR2L3, RFPL4AP1, BCL9P1,
CTC-320C6.1, RP11-1379J22.7, CGB3, OR2J2, RP11-598O8.1, OR2L5, MROH2B, IL22RA1, ELOA3BP, SNCB, FAM187B, RP11-146E13.5, OR51F4P, AC004945.1, HSD3BP5, IGLV3-26, RP11-1H8.6, RP11-521C20.1, GPR15LG, AC024082.3, AKR1B10P1, OR6V1, RP11-707E21.1, ASB9P1, HAO2,
OPN4, ZNF402P, RP11-462H3.2, ZNF733P, OR7E155P, RP11-432M8.14, AC018641.7, SRD5A3P1, RP1-153P14.3, PPP1R26P4, RP4-808O4.2, RP11-959F10.4, ZNF859P, FGF20, RP5-1158E12.2, VN1R68P, SNX18P1Y, GREP1, OSBPL9P3, RBMXL3, OR11G2, NPM1P14, MTCO2P6, LA16C-60H5.7, ATOH1,
ARHGAP23P1, RP11-493G17.4, RCN1P1, RP11-719N22.1, UGT2B10, RP11-983G14.5, RP11-74D3.2, RP11-49I11.2, RP11-444B24.2, TCP10L2, RP11-497J7.1, TUBA3E, HS6ST1P1, RP11-566K19.11, OR13C4, ZNF285CP, NMNAT1P4, KRT8P11, KNCN, OTOL1, DGAT2L6, PRSS54, SLC25A2, RNASEH1P2, P2RX2,
PPM1AP1, OR4C45, SMPD4P2, RP11-390F10.3, PPP1R1AP2, CTB-60B18.10, OR51T1, CTB-50L17.2, TBC1D21, OR52B4, VN1R79P, SLC25A47, MTAPP1, RP5-837I24.1, SCN10A, CIMIP1, RP11-136C24.3, SLC13A2, ZSCAN12P1, OR51G2, AWAT1, RP11-399D15.1, TRPM5, CFHR4, OR9Q2,
SPATA31D1, OR2L2, PRAMEF12, FEZF1, RP11-289A15.1, AC226119.4, OR2L1P, SCGB2A1, SPATA31A6, SP3P, FTH1P11, AC013268.3, OR13D2P, OR1M1, RP11-304C16.2, DNAJB3P, RP11-166J5.1, UST, HMGN1P36, RP11-748H22.2, MMP20, OR8G5, RP11-496I2.5, OR2T35, PCDHB7,
TBC1D3JP, RNF112, GCSHP2, AC000095.9, CT476828.21, CT476828.5, RP11-431K24.2, RP5-875O13.6, RP11-551G24.3, ZBTB12BP, KCNA10, DPP9, RP11-674I16.1, SDR16C5, GRPEL2P3, OR4V1P, FAM90A17, VN1R20P, CYP2D7, LIN28AP1, PADI6, ASAH2, RP11-129B9.2, FRG2LP, RP11-107P7.6,
IGHV1OR21-1, KRT6C, RP13-39P12.2, RHBDF1P1, CHRNA4, MUC20P1, RP1-203P18.1, C19orf48P, RP11-255I10.1, USP17L1, UMOD, BIN2P2, TUBA3GP, PRAC2, ACE2, ALG1L8P, RBMX, AC004066.2, OR4A40P, ST13P21, GMNC, RP11-120I21.3, SLC22A13, KLF17P1, AC092573.2,
SMIM2, ZNF962P, MYOC, RP11-651J20.1, THSD7B, C17orf78, EIF4E1B, OR3A2, SOWAHB, C3P1, AC004386.4, KCNJ4, ACTN2, OR11H13P, PRAMEF25, RP11-382N13.3, PLEKHB1, FOLR1, RP1-106C24.1, MARK2P10, RP1-142F18.2, H1-8, CICP9, OR51D1, CTD-2265D6.2,
SLC35G6, FOXA2, OR8T1P, AC084121.17, ABCG4, AC091493.1, PROP1, HOMER2P2, AC090945.1, SLC2A3P2, SPATA31E3P, PHB1P1, ZBED1P1, VHLL, SNHG32, RP5-1136G2.1, KRT85, NHERF4, RABGGTB, MYOCD, RP11-402P6.13, CALB1, SLC6A10P, GOLGA6L2, CCT5P1,
OR52B2, FCRLB, NOC2LP1, VN1R78P, RPSAP57, RP11-667F9.1, HABP2, SPRR1B, VN1R21P, PANX3, RP11-700F16.2, CELF5, RP11-597A11.4, TCP11, SALL1P1, CMYA5, SLC25A48, SCAND3, RP4-809F18.1, PRSS22, RP1-172B20.6, BNC1, ZAR1L, GAPDHP38, LRRC53

Transcription factor: BARHL1 (BarH like homeobox 1)
